microRNA set: Osteonecrosis
Species: Homo sapiens
Database: miEAA, HMDD precursor

microRNAs (4):
- hsa-mir-34a
- hsa-mir-320a
- hsa-mir-19a
- hsa-mir-18a
